Organism: Mus musculus
Source: Mouse Genome Informatics, Mammalian Phenotype annotations of single-gene genotypes

Genes whose perturbation gives this phenotype (1):
- Gnas (GNAS complex locus): Gnas<tm1Lsw>/Gnas<+> PMID:10712433

Phenotype: increased urine dopamine level
an increased amount of dopamine in the urine compared to the normal state
Identifier: MP:0030768
Synonyms: elevated urinary dopamine
Parent terms: is a increased dopamine level; is a increased urine catecholamine level
